Organism: Homo sapiens
Source: Harmonizome dataset Allen Brain Atlas Adult Human Brain Tissue Gene Expression Profiles
Set type: tissue
Association: gene-tissue associations by differential expression of gene across tissues
Measurement: gene expression by microarray

High expression (58):
GOT1L1 ARL4A PRB2 SGCG DEFA3 S100A8 SLC38A11 RALBP1 SPIDR MYSM1 LOC100133150 PCDHB6 OR2L3 RTKN2 LINC00342 MET NUF2 ZNF541 PARP11 PSMA3-AS1 PLEKHA1 FRMD4A SLC22A9 MGP RB1CC1
IFT172 LOC100128108 CLSTN1 EP400 KCNMB3 MIS18BP1 DCBLD1 TSPYL1 ANAPC1P1 NLRP3 LRRK2 DOCK3 SH3RF2 FHAD1 TRIM51EP ARG1 S100A9 TNFSF13B EPHA3 TRAM2 PCDHB8 ZNF365 GCC2 SEPTIN7P2 RAI1
HTR1F PLEKHA5 RAP2A PTH2R DPY19L2 KRTDAP MTR PRB1

Low expression (266):
NCF1C, PLD4, LGALS9, TMIGD2, KLK15, ITGAM, MUSK, RNASE6, ATP8B4, C19orf38, NOTUM, HCST, CYP3A4, ALOX5AP, KCNG4, TMEM102, CEL, PLA2G2D, NAPSA, LAT2, HCK, MRPL11, NPSA, SYCE3, GH1,
RNF151, LYSET, WAS, CIDEB, LCN12, G6PC3, MOCOS, LINC02901, FAM167A-AS1, FSCB, CD33, MCHR2-AS1, DBX1, MRGPRE, SIGLEC17P, CD14, SYCP1, H2AC25, RAB20, POM121L4P, LTC4S, TMEM182, PHOSPHO1, TRAF3IP2, LAIR1,
ATP1A1-AS1, RUNX1-IT1, KRT39, OR8U9, STEAP3, FBP1, DEFB124, ANGPT4, NFATC1, H2BC26, CAGE1, RTP2, MRPL23, CTRC, LPO, KIR2DL4, PARVG, HLA-DRB4, ZFAND6, FXYD3, GUCY2GP, CALCR, LCN8, ST20-AS1, RPS26,
HSBP1L1, SPN, TP73, EPB42, SCN11A, APOBEC3D, TNFRSF18, NPC1L1, CELA2B, SLC7A3, RPL39, TSPY1, NSMCE1, CMC4, SPNS3, IGFLR1, HMGA2, ARHGAP4, PRR21, BANF1, POLR2J, KISS1, SCT, HLA-DOA, DAND5,
COL6A6, PPP4C, H4C8, FFAR2, SMCO3, TAS1R1, TREM2, S100A14, H2AB2, PCK2, PPP1R18, OR1E2, H2BC14, OXT, HCP5, HSD3B7, BIN3-IT1, AMHR2, HPGDS, DPRX, DNAAF3, NAPSB, SMAGP, PRR23A, HHLA2,
H2BC17, ECHDC3, CACFD1, SPMIP5, CYP27C1, CEACAM4, INKA1, SFMBT2, C11ORF48, OR2H2, GLB1L, SLC37A2, DHTKD1, ACSM5, AXL, ENPP7, TMEM214, INTS12, SULT1C4, NDUFS4, FZD9, POFUT1, CUBN, DGKQ, LY86,
RAB29, DERL3, EBI3, GABRQ, ZNF428, ALX1, IRF2BPL, C1QB, MNX1-AS1, HAP1, CD99, CLDN6, CIROZ, H2BC15, ADORA3, PYCARD, ACSM2B, H2BC11, ERP29, ICAM4, FCAMR, TSGA13, IRF8, CASP12, PRRX1,
KIR3DL1, NTN3, DCXR, CDK2, FAM187B, RNF135, IL23A, CISH, PLCD3, RNASE4, LCK, SEMA4G, PSD4, ZG16B, NOC4L, CXCL16, CATIP, TTC12, C19orf48P, FAM3B, CYP4A11, GPR32, LCN6, XPNPEP2, BAG1,
LINC01144, FCGR3B, C11orf21, PLEKHG4B, TYROBP, CLTRN, POLR2J2, INS, HCAR2, DHRSX, C8orf74, PIMREG, MUC6, H2BC3, MYEOV, KRTAP8-1, FXYD1, SYK, OR6N2, TFDP2, PNP, APOBR, FGF8, FOLR2, PICSAR,
MTMR8, RIN3, SELENOM, VPS18, LOC284600, F2RL3, MORC1, H2BC7, COA4, CBARP, ALKBH7, DAB2, C1QA, BPIFB3, ZC3H3, SOS1, LMNTD2, CFAP97D1, ALDH3B2, ACE2, ESPNL, LOC100294391, PRSS22, OR5F1, CSTB,
HCAR3, TYMP, PRSS53, TMEM213, ESPN, PTGER1, ZNF480, FGGY, FUT7, TBXAS1, PODXL2, DKFZP434A062, MIP, PRSS45P, ACRBP, LYPD2

Gene set: occipito-temporal gyrus, left, superior bank of gyrus
